GO term: negative regulation of bone trabecula formation
Species: Macaca mulatta
Database: Gene Ontology annotations
Description: Any process that stops, prevents or reduces the frequency, rate or extent of bone trabecula formation.
Identifier: GO:1900155
Synonyms: down regulation of bone trabecula formation; down regulation of bone trabeculation; down regulation of skeletal trabecula formation; down regulation of skeletal trabeculation; down-regulation of bone trabecula formation; down-regulation of bone trabeculation
Parent terms: is a negative regulation of developmental process; is a regulation of bone trabecula formation
Regulates: negatively regulates bone trabecula formation
Aspect: biological process
Evidence codes: IEA electronic annotation

Genes annotated directly (1):
- GREM1 (gremlin 1, DAN family BMP antagonist): involved in, IEA
